Organism: Homo sapiens
Source: DisGeNET, curated associations
Class: Disease or Syndrome

Associated genes (34):
- ATXN1 (ataxin 1): score 0.50; CTD; 4 papers
- CACNA1A (calcium voltage-gated channel subunit alpha1 A): score 0.40; CTD; 2 papers
- ATXN2 (ataxin 2): score 0.40; CTD; 2 papers
- ATXN7 (ataxin 7): score 0.40; CTD; 1 papers
- PRKCG (protein kinase C gamma): score 0.37; CTD; 1 papers
- STUB1 (STIP1 homology and U-box containing protein 1): score 0.37; CTD; 0 papers
- PPP2R2B (protein phosphatase 2 regulatory subunit Bbeta): score 0.35; CTD; 1 papers
- SPTBN2 (spectrin beta, non-erythrocytic 2): score 0.34; CTD; 0 papers
- AFG3L2 (AFG3 like matrix AAA peptidase subunit 2): score 0.34; CTD; 1 papers
- TTBK2 (tau tubulin kinase 2): score 0.34; CTD; 1 papers
- GRM1 (glutamate metabotropic receptor 1): score 0.32; CTD; 0 papers
- CACNA1G (calcium voltage-gated channel subunit alpha1 G): score 0.32; CTD; 0 papers
- WWOX (WW domain containing oxidoreductase): score 0.32; CTD; 0 papers
- TGM6 (transglutaminase 6): score 0.32; CTD; 0 papers
- TDP2 (tyrosyl-DNA phosphodiesterase 2): score 0.31; CTD; 0 papers
- ANO10 (anoctamin 10): score 0.31; CTD; 0 papers
- SYT14 (synaptotagmin 14): score 0.31; CTD; 0 papers
- ATXN1L (ataxin 1 like): score 0.31; CTD; 1 papers
- CCDC88C (coiled-coil and HOOK domain protein 88C): score 0.31; CTD; 0 papers
- FOXC1 (forkhead box C1): score 0.30; CTD; 1 papers
- GFI1 (growth factor independent 1 transcriptional repressor): score 0.30; CTD; 1 papers
- GRID2 (glutamate ionotropic receptor delta type subunit 2): score 0.30; CTD; 0 papers
- MME (membrane metalloendopeptidase): score 0.30; CTD; 0 papers
- TRPC3 (transient receptor potential cation channel subfamily C member 3): score 0.30; CTD; 0 papers
- RUBCN (rubicon autophagy regulator): score 0.30; CTD; 0 papers
- NOP56 (NOP56 ribonucleoprotein): score 0.30; CTD; 0 papers
- CIC (capicua transcriptional repressor): score 0.30; CTD; 1 papers
- CWF19L1 (CWF19 like cell cycle control factor 1): score 0.30; CTD; 0 papers
- SNX14 (sorting nexin 14): score 0.30; CTD; 0 papers
- SCYL1 (SCY1 like pseudokinase 1): score 0.30; CTD; 0 papers
- ELOVL5 (ELOVL fatty acid elongase 5): score 0.30; CTD; 0 papers
- UBA5 (ubiquitin like modifier activating enzyme 5): score 0.30; CTD; 0 papers
- RBM17 (RNA binding motif protein 17): score 0.30; CTD; 1 papers
- VWA3B (von Willebrand factor A domain containing 3B): score 0.30; CTD; 0 papers

Disease: Ataxia, Spinocerebellar
UMLS: C0087012
